Organism: Mus musculus
Source: Gene Ontology annotations
Aspect: biological process
Evidence codes: IDA direct assay; IEA electronic annotation; IMP mutant phenotype; ISO sequence orthology; ISS sequence or structural similarity

Genes annotated directly (24):
- Ascl1 (achaete-scute family bHLH transcription factor 1): acts upstream of or within, IMP (occurs in spinal cord; results in development of oligodendrocyte) PMID:18287202
- Cd9 (CD9 antigen): involved in, IEA
- Eif2b3 (eukaryotic translation initiation factor 2B, subunit 3): involved in, IEA; ISO
- Fgfr3 (fibroblast growth factor receptor 3): acts upstream of or within, IMP (occurs in brain; results in development of oligodendrocyte) PMID:12574417
- Gstp1 (glutathione S-transferase, pi 1): involved in, ISS
- Hdac11 (histone deacetylase 11): involved in, ISO
- Hes5 (hes family bHLH transcription factor 5): acts upstream of or within, IMP (occurs in brain; results in development of oligodendrocyte) PMID:17006542
- Id2 (inhibitor of DNA binding 2): acts upstream of or within, IMP (results in development of oligodendrocyte) PMID:11301021
- Kcnj10 (potassium inwardly-rectifying channel, subfamily J, member 10): acts upstream of or within, IMP (occurs in thalamus) PMID:17942730; IMP (occurs in brain white matter) PMID:17942730; IMP (occurs in cerebellum white matter) PMID:17942730; IMP (occurs in corpus callosum) PMID:17942730
- Lpar1 (lysophosphatidic acid receptor 1): involved in, IEA
- Med12 (mediator complex subunit 12): acts upstream of or within, IMP PMID:23575864
- Myrf (myelin regulatory factor): involved in, IMP PMID:19596243; IDA PMID:31828317
- Nkx2-2 (NK2 homeobox 2): acts upstream of or within, IMP (occurs in midbrain; results in development of oligodendrocyte) PMID:11526078; IMP (occurs in cerebral cortex; results in development of oligodendrocyte) PMID:11526078; IMP (occurs in corpus striatum; results in development of oligodendrocyte) PMID:11526078; IMP (occurs in spinal cord; results in development of oligodendrocyte) PMID:11526078; 3 more
- Nsun5 (NOL1/NOP2/Sun domain family, member 5): involved in, IMP PMID:30485550; IMP PMID:31174389
- Olig1: involved in, IMP PMID:25762682
- Shh (sonic hedgehog signaling molecule): acts upstream of or within, IDA PMID:8660874
- Smarca4 (SWI/SNF related, matrix associated, actin dependent regulator of chromatin, subfamily a, member 4): involved in, ISO
- Sox10 (SRY (sex determining region Y)-box 10): involved in, IMP PMID:24204311; IMP PMID:27532821
- Sox11 (SRY (sex determining region Y)-box 11): involved in, IEA
- Tcf7l2 (transcription factor 7 like 2, T cell specific, HMG box): acts upstream of or within, IMP (occurs in spinal cord) PMID:19741146
- Tgfb1 (transforming growth factor, beta 1): involved in, IMP PMID:22384214
- Tppp (tubulin polymerization promoting protein): involved in, IMP PMID:31522887
- Wasf3 (WASP family, member 3): acts upstream of or within, IMP PMID:16723544
- Zfp488 (zinc finger protein 488): acts upstream of or within, IDA PMID:16908628

Genes annotated directly: involved in, ISS; IEA; ISO (4):
Eif2b1, Eif2b2, Eif2b4, Eif2b5

Further genes annotated to more specific terms (26):
- 9630013A20Rik (RIKEN cDNA 9630013A20 gene)
- Abca2 (ATP-binding cassette, sub-family A member 2)
- B4galt5 (UDP-Gal:betaGlcNAc beta 1,4-galactosyltransferase, polypeptide 5)
- B4galt6 (UDP-Gal:betaGlcNAc beta 1,4-galactosyltransferase, polypeptide 6)
- Cadm4 (cell adhesion molecule 4)
- Ccdc39 (coiled-coil domain containing 39)
- Ckap5 (cytoskeleton associated protein 5)
- Clu (clusterin)
- Cntn1 (contactin 1)
- Cntn2 (contactin 2)
- Cntnap1 (contactin associated protein-like 1)
- Cntnap2 (contactin associated protein-like 2)
- Enpp1 (ectonucleotide pyrophosphatase/phosphodiesterase 1)
- Ercc2 (excision repair cross-complementing rodent repair deficiency, complementation group 2)
- Fa2h (fatty acid 2-hydroxylase)
- Gpm6b (glycoprotein m6b)
- Id4 (inhibitor of DNA binding 4)
- Mag (myelin-associated glycoprotein)
- Mios
- Ncstn (nicastrin)
- Nkx6-2 (NK6 homeobox 2)
- Plp1 (proteolipid protein (myelin) 1)
- Pten (phosphatase and tensin homolog)
- Tenm4 (teneurin transmembrane protein 4)
- Tlr2 (toll-like receptor 2)
- Ulk4 (unc-51-like kinase 4)

GO term: oligodendrocyte development
The process aimed at the progression of an oligodendrocyte over time, from initial commitment of the cell to a specific fate, to the fully functional differentiated cell. An oligodendrocyte is a type of glial cell involved in myelinating the axons in the central nervous system.
Identifier: GO:0014003
Synonyms: oligodendrocyte cell development
Parent terms: is a glial cell development; part of oligodendrocyte differentiation
Child terms with annotated genes: central nervous system myelination (31)
